Organism: Rattus norvegicus
Source: Gene Ontology annotations
Aspect: biological process
Evidence codes: IDA direct assay; IEA electronic annotation; ISO sequence orthology; ISS sequence or structural similarity

Genes annotated directly (6):
- St13 (ST13, Hsp70 interacting protein): involved in, IDA PMID:7585962
- Pdia3 (protein disulfide isomerase family A, member 3): involved in, IDA PMID:16184766; IEA
- Dnajb1 (DnaJ heat shock protein family (Hsp40) member B1): involved in, IEA; ISO
- Grn (granulin precursor): involved in, ISS; ISO
- Pdia4 (protein disulfide isomerase family A, member 4): involved in, IDA PMID:16184766; IEA
- Pofut2 (protein O-fucosyltransferase 2): involved in, IEA; ISO

Further genes annotated to more specific terms (2):
- Hspa8 (heat shock protein family A (Hsp70) member 8)
- Naa10 (N(alpha)-acetyltransferase 10, NatA catalytic subunit)

GO term: positive regulation of protein folding
Any process that activates or increases the frequency, rate or extent of protein folding.
Identifier: GO:1903334
Synonyms: up regulation of protein folding; up-regulation of protein folding; upregulation of protein folding
Parent terms: is a positive regulation of cellular process; is a regulation of protein folding
Regulates: positively regulates protein folding
Child terms with annotated genes: positive regulation of protein refolding (2)
